Disease: acute infantile liver failure due to synthesis defect of mtDNA-encoded proteins
Species: Homo sapiens
Database: GenCC gene-disease validity submissions
Identifier: MONDO:0013111

Genes (1):
- TRMU (tRNA mitochondrial 2-thiouridylase): definitive (autosomal recessive, Ambry Genetics); strong (autosomal recessive, Labcorp Genetics (formerly Invitae)) PMID:19732863 PMID:21153446; supportive (autosomal recessive, Orphanet) PMID:19732863; strong (autosomal recessive, PanelApp Australia) PMID:19732863; 1 more
